melanoacanthoma
Homo sapiens, Harmonizome dataset DISEASES Text-mining Gene-Disease Association Evidence Scores

Set type: disease
Association: gene-disease associations from automated text-mining of biomedical literature
Measurement: association by text-mining

Genes (9):
- MCM5 (minichromosome maintenance complex component 5)
- GMNN (geminin DNA replication inhibitor)
- MCM2 (minichromosome maintenance complex component 2)
- MCM7 (minichromosome maintenance complex component 7)
- PMEL (premelanosome protein)
- MLANA (melan-A)
- TYR (tyrosinase)
- PROS1 (protein S)
- RET (ret proto-oncogene)
